Organism: Homo sapiens
Source: Harmonizome dataset GO Molecular Function Annotations 2015
Set type: molecular function

Genes (44):
- CXCL16 (C-X-C motif chemokine ligand 16)
- CCL26 (C-C motif chemokine ligand 26)
- CCL20 (C-C motif chemokine ligand 20)
- CXCL11 (C-X-C motif chemokine ligand 11)
- CXCL10 (C-X-C motif chemokine ligand 10)
- CKLF (chemokine like factor)
- CCL13 (C-C motif chemokine ligand 13)
- C5 (complement C5)
- CCL28 (C-C motif chemokine ligand 28)
- CCL25 (C-C motif chemokine ligand 25)
- CXCL13 (C-X-C motif chemokine ligand 13)
- CCL19 (C-C motif chemokine ligand 19)
- CCL23 (C-C motif chemokine ligand 23)
- CXCL1 (C-X-C motif chemokine ligand 1)
- PF4V1 (platelet factor 4 variant 1)
- CCL1 (C-C motif chemokine ligand 1)
- XCL2 (X-C motif chemokine ligand 2)
- CXCL6 (C-X-C motif chemokine ligand 6)
- CCL11 (C-C motif chemokine ligand 11)
- PF4 (platelet factor 4)
- CXCL2 (C-X-C motif chemokine ligand 2)
- CCL22 (C-C motif chemokine ligand 22)
- CCL2 (C-C motif chemokine ligand 2)
- CXCL14 (C-X-C motif chemokine ligand 14)
- CCL21 (C-C motif chemokine ligand 21)
- CCL15 (C-C motif chemokine ligand 15)
- CCL18 (C-C motif chemokine ligand 18)
- CCL27 (C-C motif chemokine ligand 27)
- CCL14 (C-C motif chemokine ligand 14)
- CCL3 (C-C motif chemokine ligand 3)
- PPBP (pro-platelet basic protein)
- XCL1 (X-C motif chemokine ligand 1)
- CXCL5 (C-X-C motif chemokine ligand 5)
- CXCL3 (C-X-C motif chemokine ligand 3)
- CXCL9 (C-X-C motif chemokine ligand 9)
- CCL8 (C-C motif chemokine ligand 8)
- CXCL12 (C-X-C motif chemokine ligand 12)
- CX3CL1 (C-X3-C motif chemokine ligand 1)
- CCL7 (C-C motif chemokine ligand 7)
- CCL17 (C-C motif chemokine ligand 17)
- CXCL8 (C-X-C motif chemokine ligand 8)
- CCL5 (C-C motif chemokine ligand 5)
- CCL16 (C-C motif chemokine ligand 16)
- CCL24 (C-C motif chemokine ligand 24)

Set: chemokine activity
The function of a family of small chemotactic cytokines; their name is derived from their ability to induce directed chemotaxis in nearby responsive cells. All chemokines possess a number of conserved cysteine residues involved in intramolecular disulfide bond formation. Some chemokines are considered pro-inflammatory and can be induced during an immune response to recruit cells of the immune system to a site of infection, while others are considered homeostatic and are involved in controlling the migration of cells during normal processes of tissue maintenance or development. Chemokines are found in all vertebrates, some viruses and some bacteria. (Gene Ontology, GO_0008009)
Link: http://amigo.geneontology.org/amigo/term/GO:0008009
